# positive regulation of G1 to G0 transition

Organism: Mus musculus
Source: Gene Ontology annotations
Aspect: biological process
Evidence codes: IMP mutant phenotype

Any process that activates or increases the frequency, rate or extent of G1 to G0 transition.

Genes annotated directly (1):
- Rab11fip4 (RAB11 family interacting protein 4 (class II)): acts upstream of or within, IMP (occurs in retina) PMID:17089410

Identifier: GO:1903452
Synonyms: positive regulation of establishment of cell quiescence; positive regulation of G1/G0 transition; up regulation of establishment of cell quiescence; up regulation of G1 to G0 transition; up regulation of G1/G0 transition; up-regulation of establishment of cell quiescence
Parent terms: is a positive regulation of cell cycle process; is a regulation of G1 to G0 transition
Regulates: positively regulates G1 to G0 transition
